Gene list: Peptidase Inhibitor Activity (GO:0030414)
Species: Homo sapiens
Database: Enrichr library GO Molecular Function 2026
Set type: genes annotated to a Gene Ontology molecular function
Resource: http://www.geneontology.org/

Genes (43):
- PSMF1 (proteasome inhibitor subunit 1)
- THBS1 (thrombospondin 1)
- TIMP2 (TIMP metallopeptidase inhibitor 2)
- ITIH2 (inter-alpha-trypsin inhibitor heavy chain 2)
- TFPI (tissue factor pathway inhibitor)
- SPINK2 (serine peptidase inhibitor Kazal type 2)
- A2ML1 (alpha-2-macroglobulin like 1)
- ITIH3 (inter-alpha-trypsin inhibitor heavy chain 3)
- SPP2 (secreted phosphoprotein 2)
- SLPI (secretory leukocyte peptidase inhibitor)
- SERPINF2 (serpin family F member 2)
- SIMC1 (SUMO interacting motifs containing 1)
- CST3 (cystatin C)
- SERPINB1 (serpin family B member 1)
- PZP (PZP alpha-2-macroglobulin like)
- LPA (lipoprotein(a))
- GPC3 (glypican 3)
- PARK7 (Parkinsonism associated deglycase)
- OPRPN (opiorphin prepropeptide)
- RENBP (renin binding protein)
- SERPINE1 (serpin family E member 1)
- PCSK1N (proprotein convertase subtilisin/kexin type 1 inhibitor)
- CST7 (cystatin F)
- APP (amyloid beta precursor protein)
- RECK (reversion inducing cysteine rich protein with kazal motifs)
- SMR3A (submaxillary gland androgen regulated protein 3A)
- PROS1 (protein S)
- PI3 (peptidase inhibitor 3)
- A2M (alpha-2-macroglobulin)
- TIMP1 (TIMP metallopeptidase inhibitor 1)
- SERPIND1 (serpin family D member 1)
- SMR3B (submaxillary gland androgen regulated protein 3B)
- FURIN (furin, paired basic amino acid cleaving enzyme)
- UCHL5 (ubiquitin C-terminal hydrolase L5)
- AHSG (alpha 2-HS glycoprotein)
- CSTB (cystatin B)
- PCSK5 (proprotein convertase subtilisin/kexin type 5)
- CAST (calpastatin)
- USP14 (ubiquitin specific peptidase 14)
- WFDC2 (WAP four-disulfide core domain 2)
- SPINK1 (serine peptidase inhibitor Kazal type 1)
- ITIH4 (inter-alpha-trypsin inhibitor heavy chain 4)
- SPINT2 (serine peptidase inhibitor, Kunitz type 2)
